Organism: Canis lupus familiaris
Source: Gene Ontology annotations
Aspect: biological process
Evidence codes: IEA electronic annotation

Genes annotated directly: involved in, IEA (4):
- DGKA (diacylglycerol kinase alpha)
- DGKE (diacylglycerol kinase epsilon)
- DGKG (diacylglycerol kinase gamma)
- DGKQ (diacylglycerol kinase theta)

GO term: lipid phosphorylation
The process of introducing one or more phosphate groups into a lipid, any member of a group of substances soluble in lipid solvents but only sparingly soluble in aqueous solvents.
Identifier: GO:0046834
Parent terms: is a phosphorylation; is a lipid modification
